Signature: Stomach_Galamb08_20genes
Species: Homo sapiens
Database: GeneSigDB
Description: Table 2c Genes differentially expressed (RMA and MAS 5 overlaps) between the subgroups HP? ER vs. normal
Tissue: Stomach
Study organism: Human
Platform: affy_U133Plus2
Source paper: PMID 18321301, Table2c1

Genes (16):
ACADM, CKB, CLIC6, COL1A2, CPA2, ESRRG, GPR155, HEXB, MET, MICAL2, SLC60A1, TMEM116, TMEM161B, U3, UBE2QL1, UCP2
